Organism: Gallus gallus
Source: Gene Ontology annotations
Aspect: cellular component
Evidence codes: IBA biological aspect of ancestor; IEA electronic annotation

Genes annotated directly (1):
- TAF1B: part of, IBA; IEA

Genes annotated directly: part of, IEA (4):
- TAF1D
- TAF1A
- TAF1C
- TBP (TATA-box binding protein)

GO term: RNA polymerase transcription factor SL1 complex
A RNA polymerase I-specific transcription factor complex that contains the TATA-box-binding protein (TBP) and at least three TBP-associated factors including proteins known in mammals as TAFI110, TAFI63 and TAFI48.
Identifier: GO:0005668
Synonyms: selectivity factor SL1 complex; TIF-IB
Parent terms: is a RNA polymerase I transcription regulator complex
